Organism: Homo sapiens
Source: Enrichr library MAGMA Drugs and Diseases
Set type: genes mapped to variants associated with a trait
Resource: https://github.com/nybell/drugsets/tree/main/DATA/GENESETS

Genes (12):
YES1, FLT4, KDR, RET, BRAF, FGFR1, FLT1, NRAS, FGFR2, KIT, PDGFRA, PDGFRB

Gene list: Thyroid Cancer
